Chronic lymphocytic leukemia
Homo sapiens, Enrichr library Rare Diseases AutoRIF ARCHS4 Predictions

Set type: genes associated with a disease
Resource: https://amp.pharm.mssm.edu/geneshot/

Genes (200):
OGFR, NCF2, UBALD2, HLA-C, STK4, NCF1, STAT6, SELPLG, MX2, CD48, HLA-B, TFEB, SLC15A3, SHKBP1, ARHGEF2, CARMIL2, VASP, PLCB2, NFKB1, SBNO2, ELF4, PIK3CD, ETS1, PSD4, EFHD2,
TLR8, NCF1B, RCSD1, DENND4B, PARP10, TNIP1, TRAPPC10, BCL3, PTPRC, FMNL1, RAC2, HLA-A, GRK2, ACAP1, FGD3, GPSM3, MAN2B1, CSF2RB, ARHGAP4, MAP4K1, ARHGEF1, CYBA, CTSS, ARHGAP27, RIN3,
PRKCD, CDC42SE1, ELL, NADK, PLEKHO1, TEP1, DOCK8, RELB, HLA-E, MYO9B, HLA-DRB1, KLF13, PRMT2IP, ADGRE5, TAP1, APOBR, DEF6, ADAM8, PPM1M, ARID5A, VSIR, NCF1C, ABCA7, DOCK2, HCK,
RASAL3, CYTH4, IRF5, LRCH4, GMIP, PARVG, RUNX3, CYTH1, CRTC2, PIK3R5, MGAT1, GNAI2, CCDC88B, SIPA1, LIMD2, THEMIS2, APBB1IP, TMC8, CORO7, TBC1D10C, PLEKHO2, LCP1, LAPTM5, SASH3, MYO1G,
LILRB1, NFKB2, MOB3A, RFTN1, IRF1, PPP1R18, FBRS, NLRC5, TGFB1, TYK2, MPEG1, CD53, NOD2, TNFRSF1B, ARRB2, ITGAX, MYO1F, PIK3AP1, NBEAL2, SMAP2, JAK3, RASGRP2, SH3BP1, IL17RA, TRAF1,
ARHGAP45, RASSF5, TAGAP, EHBP1L1, AKNA, SPI1, STAT5B, TRIM22, LGALS9, LCP2, ALOX5, ADCY7, NCKAP1L, IKZF1, OSCAR, RELT, WAS, SUN2, GRK6, HELZ2, ICAM3, ARHGAP30, INPP5D, ITGAL, OAS2,
STK10, STAT5A, PTK2B, CARD11, IL4R, CSK, ZC3H12A, CD4, RNF19B, LSP1, TRIM25, TCIRG1, CD37, VAV1, EML3, LILRB2, RPS6KA1, TNFRSF14, AOAH, WIPF1, CORO1A, IRF9, DOK3, AP5B1, FGR,
STX11, TMC6, PILRA, STXBP2, LILRB3, IL10RA, PTPN6, GBP2, TLR2, LITAF, ATP2A3, HCLS1, FNBP1, ARAP1, RHOG, RAPGEF1, IL16, EHD1, NFKBIE, EVI2B, DENND1C, ARHGAP9, UNC93B1, LYN, ARHGAP25
